# desmopressin

Organism: Rattus norvegicus
Source: DrugCentral

Targets (4):
- Avpr1a (arginine vasopressin receptor 1A): pKi 7.97; gpcr
- Oxtr (oxytocin receptor): pKi 9.01; gpcr
- Avpr1b (arginine vasopressin receptor 1B): pKi 9.7; gpcr
- Avpr2 (arginine vasopressin receptor 2): pKi 9.1; gpcr
